Organism: Homo sapiens
Source: ChEA3 tissue library, pancreas
Content: genes co-expressed with the factor in samples of this tissue

Co-expressed genes (300):
VPS9D1, LIME1, TAF1C, ARHGEF1, RHOT2, TEPSIN, ZMIZ2, HDAC10, TMEM259, SH2B1, RTEL1-TNFRSF6B, ARFGAP1, PHYKPL, D2HGDH, CDK10, SPPL2B, TUBGCP6, TYK2, INTS11, IDUA, FHOD1, SIN3B, EML3, ANKRD11, CAPN10,
WDR90, DGKQ, NPEPL1, KMT2B, AGAP5, LCAT, TSC2, CCDC57, FHIP2B, MAPK8IP3, AGAP6, TCIRG1, RABEP2, CENPT, SLC12A9, RHBDF2, AC093838.4, ANKS3, FBXL8, FAM193B, CLK2, MAN2C1, MIGA2, C1orf159, DENND4B,
MROH1, SLC27A1, AGAP4, GGA1, DENND6B, MC1R, CHKB, PACS2, MRI1, ATG4B, WASH2P, RRN3P3, KIFC2, TNFRSF14, WASH6P, PIDD1, MIB2, UBALD1, PILRB, HGS, FCSK, MAU2, HEXD, LZTR1, GLI4,
DDX51, CICP14, ENGASE, POLM, SBNO2, E4F1, ANAPC2, ANKRD13D, CLASRP, ABCC10, DOCK6, ELMO3, TRABD, TMC6, LY6G5B, MZF1, HSH2D, ARRDC1, UBA7, OGFR, TAFAZZIN, PLEKHM1P1, ZDHHC8, CROCC, EGFL8,
ZBTB48, KAT2A, SLC8B1, ANKMY1, ZNF692, GDPD3, MICALL2, RP11-514P8.6, CDK5RAP3, DCAF15, FCHSD1, ABHD17A, DHX34, PNKP, SCNN1D, PLA2G6, ZNF707, LRRC14, GSDMD, FAAP100, AFG3L1P, TNFRSF25, TNK2, ANO8, MYL5,
TRMT1, CCDC142, TBC1D17, TRIM11, EME2, NEIL1, AGER, ULK3, NPIPB5, CPT1B, MTA1, PCED1A, ATG16L2, TMEM198B, UCKL1, APBB3, AHSA2P, ZNF335, STAT6, BRF1, RAB40C, RECQL5, THBS3, AP1G2, HDAC7,
RP11-274B21.3, ATP13A1, RNF207, BRAT1, SAP25, LLGL2, PNPLA2, NEK8, MED15, PPP1R12C, TRPM4, NRBP2, STK25, CAPN15, SPSB3, SIRT7, ARHGAP27, PLXNA3, ACAP3, CCDC88B, SPDYE3, SHFL, GRK2, SNAPC4, FASTK,
WASH7P, RHPN1, NOD1, SELENOO, RP11-252A24.2, SPATA20, ZGPAT, PPP1R16A, MYO15B, PPIL2, DNASE1, SULT1A3, NFKB2, DMPK, DUS1L, SPDYE10, PCSK7, NPIPB3, AGAP9, TMEM63A, SH3GL1P3, HSF4, DNAH1, FAM156B, CPSF1,
CYBC1, ABCA7, RNF31, SLC26A6, PROSER3, FBXL6, NFATC2IP, PLXNB1, PSD4, PDLIM7, OSBPL7, CNKSR1, PHKG2, MMP25, TRADD, PRKD2, CC2D1A, TECPR1, IRF3, ZFTRAF1, PKD1P6, JMJD7-PLA2G4B, TRPV1, RDH13, REXO1,
TRMT2A, RP13-104F24.3, CDC37, ATAD3B, RP11-155N3.4, PLEKHH3, TTLL3, SH2D3A, TRAPPC14, CLCN7, LPAR2, EXD3, MAP2K7, GDPD5, PLEKHN1, NLRC5, CDK18, TCF25, SNRNP70, YJU2B, SYMPK, CEP170B, CROCCP3, ABTB1, CIAO3,
FBF1, UPK3BL1, DENND3, ABCC3, KMT5C, RP4-583P15.15, NOXA1, ACBD4, INPP5E, ARAP3, NBEAL2, MTMR9LP, CCNL2, STX4, STK36, POLR2J3, PLA2G4B, LENG8, MYO9B, PICK1, SPDYE16, PIGQ, LMF2, GSDMB, GRAMD1A,
LZTS2, NPIPA1, APBA3, PABPC1L, LPIN3, SZT2, PGGHG, EXOC3L4, RP4-800G7.2, KLHL17, PRKRIP1, SH3BP2, KLHDC4, NSUN5P1, ZNF316, DGKA, SH3GLB2, NDOR1, RABL2A, SLC23A3, SLX1A, MLKL, ARRDC2, ADCK5, SGSM3

Transcription factor: ZNF276 (zinc finger protein 276)
